Gene list: PMC10293251-41408 2023 876 MOESM1 ESM.docx-2-ABL2 ABL2
Species: Homo sapiens
Database: Enrichr library Rummagene kinases
Study: PMC10293251
Set type: gene sets mined from supplementary tables of open-access papers
Resource: https://rummagene.com/

Genes (30):
- ARNT (aryl hydrocarbon receptor nuclear translocator)
- BCL2 (BCL2 apoptosis regulator)
- BRAF (B-Raf proto-oncogene, serine/threonine kinase)
- CCND2 (cyclin D2)
- CIITA (class II major histocompatibility complex transactivator)
- CREBBP (CREB binding lysine acetyltransferase)
- DUSP22 (dual specificity phosphatase 22)
- EPOR (erythropoietin receptor)
- ETV6 (ETS variant transcription factor 6)
- FGFR3 (fibroblast growth factor receptor 3)
- FUS (FUS DNA/RNA binding protein)
- HOXC11 (homeobox C11)
- JAK3 (Janus kinase 3)
- LMO1 (LIM domain only 1)
- MECOM (MDS1 and EVI1 complex locus)
- MN1 (MN1 proto-oncogene, transcriptional regulator)
- MYH9 (myosin heavy chain 9)
- NIN (ninein)
- NSD2 (nuclear receptor binding SET domain protein 2)
- NUMA1 (nuclear mitotic apparatus protein 1)
- PAX5 (paired box 5)
- PDGFRA (platelet derived growth factor receptor alpha)
- POU2AF1 (POU class 2 homeobox associating factor 1)
- RABEP1 (rabaptin, RAB GTPase binding effector protein 1)
- RNF213 (ring finger protein 213)
- SEPTIN5 (septin 5)
- SS18 (SS18 subunit of BAF chromatin remodeling complex)
- TAL1 (TAL bHLH transcription factor 1, erythroid differentiation factor)
- TFG (trafficking from ER to golgi regulator)
- TP63 (tumor protein p63)
